# template-free RNA nucleotidyltransferase activity

Organism: Bos taurus
Source: Gene Ontology annotations
Aspect: molecular function
Evidence codes: IEA electronic annotation

Catalysis of the reaction: nucleoside triphosphate + RNA(n) = diphosphate + RNA(n+1); the addition of a terminal nucleotide to an RNA molecule in the absence of a nucleic acid template.

Genes annotated directly (1):
- TERT (telomerase reverse transcriptase): enables, IEA

Identifier: GO:0098680
Parent terms: is a nucleotidyltransferase activity; is a catalytic activity, acting on RNA
